# Centrosome

Organism: Homo sapiens
Source: Harmonizome dataset COMPARTMENTS Experimental Protein Localization Evidence Scores 2025
Set type: cellular component
Association: protein-cellular component associations by integrating evidence from experimental studies
Measurement: association by data aggregation

A structure comprised of a core structure (in most organisms, a pair of centrioles) and peripheral material from which a microtubule-based structure, such as a spindle apparatus, is organized. Centrosomes occur close to the nucleus during interphase in many eukaryotic cells, though in animal cells it changes continually during the cell-division cycle. (Gene Ontology, GO_0005813)

Genes (305):
PCNT, CDK5RAP2, PCM1, TERB2, TTI2, ZNF766, MAP7D3, MKKS, TACC3, WDR37, INPP4B, CEP170, PCYT2, CEP350, ZNF76, TBC1D31, KIFC1, RENBP, KIAA0753, CDC45, MAPRE1, RAB22A, PAN3, CEMIP, NHERF1,
CEP20, TWSG1, MAP4K3, UBE2Q1, RABL6, CUEDC1, ZNF12, N4BP3, PARS2, PSMB5, INTS6L, ID2, ZFP90, TMC3, POLR3F, APOA4, PRKAR2B, EYA3, ENKD1, FRMD5, MED20, CLEC11A, CEP250, FKBP11, CNTROB,
DENND10, ALPK1, OBSL1, PXDN, CEP164, WASF1, CEP131, TSPYL6, NCAPG, OLA1, DYNC1LI1, EDRF1, CADPS2, SFR1, PELI3, TUBGCP2, RMDN1, TTC39A, CETN3, BLTP1, GPR132, RAB23, GINS4, KIFAP3, BLOC1S6,
CROCC, ZNF701, MYO18B, CHPF, ERCC6L, LONRF1, HARBI1, PSMB4, EIPR1, RAB15, ACADS, USF3, SLC1A4, ZRANB3, ZNF341, VPS37A, ARL3, TMEM132C, UBL4A, DZIP1L, MYCBP, PPP2R1B, NCAN, SMAD4, SPICE1,
PLEKHH1, DNAL4, CAMK2N2, MBNL1, ARHGAP29, XRCC4, SYTL4, PKNOX1, KXD1, NAE1, ZC3H8, GKAP1, ZNF322, CNOT10, TCHP, PSMA1, IL17RC, ADNP, TDRKH, CLDND1, ATG5, TRIM38, TUBGCP4, RAPSN, UNC5CL,
HPS4, TMEM170B, CEP162, EMC6, CRACDL, MTMR11, MYH15, TMEM63C, FBXO9, BRMS1L, CEP290, PRICKLE3, HEMK2, LGI2, NUDT17, AUNIP, ZNF280D, CYLD, ADPGK, SERPINB6, DCTN4, UBL3, RIC8B, ODF2, DAPK1,
NLRC5, AGPAT2, ASAP1, LRRC45, KLHL21, CDIP1, POFUT1, ZNF112, CCP110, PAFAH1B1, FBF1, RAPGEF2, PRG2, TRIM2, AKAP9, N4BP2, RSRC2, MED12, FAM204A, PGLS, WDR83, PLK4, PPAN-P2RY11, AVEN, HSCB,
CAPRIN2, NEDD1, SLC13A4, SMAD7, NIN, CDKL2, ZNF274, DYNC1H1, ZNF296, DIS3L, ANKRD45, APEX1, COBL, ISM2, NFE2L2, TSEN2, DHX35, PDE8B, DCTN2, ZNF519, CHMP1A, CIART, SLAIN2, MTCL3, BORCS6,
RAPH1, ALMS1, LRRC7, IFT81, AKAP7, SAXO6, DPF2, THAP6, TYSND1, POLR3H, AURKA, DYNC1LI2, HAUS7, DZIP1, EYA4, APOL6, SORBS1, TFAP2A, BCAR3, INPP5F, CEP152, KIF19, UBR4, TECPR2, CHST15,
VANGL1, MEAF6, ARHGAP40, EYA2, SNAP91, ENGASE, DHRS1, PLEKHA4, MAPKAPK2, NUP107, ZFAND1, FRMD4B, CNTRL, TAPT1, HMMR, TNFAIP3, ZNF14, CPE, ARL6IP6, CEP192, RPL32, CSPP1, TCEA2, KLHL35, ZNF366,
MAF1, PACRGL, MCM3, CARD16, RAB6A, TXLNA, MPHOSPH9, CPA4, ELL2, GNB5, GP1BA, HSPA4L, TSPYL2, TTC21A, SNAP29, TGIF2, AATF, CSK, TOPBP1, PLPPR5, NDRG2, PRAG1, FAM117B, ADCK2, HIPK1,
QRSL1, TRPC4AP, POLR3E, SH3RF3, PKN2, OSGEP, LIPT2, SYNJ1, NECTIN3, DVL3, GNPAT, NIT2, TBC1D9, PMS1, TUB, PEAR1, TUBGCP5, TRDMT1, USP37, NEFH, PDE12, AXIN2, CYB5D2, AAAS, NUDT5,
DCAF13, BUD31, FAM111B, ABI3BP, HAUS2

Link: http://purl.obolibrary.org/obo/GO_0005813
